Organism: Saccharomyces cerevisiae S288C
Source: Alliance of Genome Resources disease annotations
Evidence codes: IEA electronic annotation

Associated genes (2):
- RPS26A (40S ribosomal protein eS26 RPS26A): implicated via orthology, IEA based on RPS26 (Hsa)
- RPS26B (40S ribosomal protein eS26 RPS26B): implicated via orthology, IEA based on RPS26 (Hsa)

Disease: Diamond-Blackfan anemia 10
A Diamond-Blackfan anemia that has material basis in heterozygous mutation in the RPS26 gene on chromosome 12q13.2.
Identifier: DOID:0111888
Synonyms: DBA10; RPS26-RELATED CONDITION; RPS26-related Diamond-Blackfan anemia
Parent terms: is a autosomal dominant disease; is a Diamond-Blackfan anemia
